GO term: negative regulation of RNA catabolic process
Species: Sus scrofa
Database: Gene Ontology annotations
Description: Any process that stops, prevents or reduces the frequency, rate or extent of RNA catabolic process.
Identifier: GO:1902369
Synonyms: down regulation of RNA breakdown; down regulation of RNA catabolic process; down regulation of RNA catabolism; down regulation of RNA degradation; down-regulation of RNA breakdown; down-regulation of RNA catabolic process
Parent terms: is a negative regulation of catabolic process; is a negative regulation of RNA metabolic process
Regulates: negatively regulates RNA catabolic process
Child terms with annotated genes: negative regulation of mitochondrial RNA catabolic process (2); RNA stabilization (54); negative regulation of tRNA catabolic process (2); negative regulation of mRNA catabolic process (57); negative regulation of miRNA catabolic process (2)
Aspect: biological process
Evidence codes: IBA biological aspect of ancestor

Genes annotated directly (1):
- NRDE2 (NRDE-2, necessary for RNA interference, domain containing): involved in, IBA

Further genes annotated to more specific terms (66):
- MYD88 (MYD88 innate immune signal transduction adaptor)
- ZCCHC17 (zinc finger CCHC-type containing 17)
- VIP (vasoactive intestinal peptide)
- SLIRP (SRA stem-loop interacting RNA binding protein)
- GDNF (glial cell derived neurotrophic factor)
- LRPPRC (leucine rich pentatricopeptide repeat containing)
- HNRNPD (heterogeneous nuclear ribonucleoprotein D)
- TENT5D (terminal nucleotidyltransferase 5D)
- EIF4ENIF1 (eukaryotic translation initiation factor 4E nuclear import factor 1)
- RBM47 (RNA binding motif protein 47)
- METTL4 (methyltransferase 4, N6-adenosine)
- TENT4B (terminal nucleotidyltransferase 4B)
- E2F1 (E2F transcription factor 1)
- NOCT (nocturnin)
- NAF1 (nuclear assembly factor 1 ribonucleoprotein)
- RNH1 (ribonuclease/angiogenin inhibitor 1)
- DND1 (DND microRNA-mediated repression inhibitor 1)
- PHAX (phosphorylated adaptor for RNA export)
- DKC1 (dyskerin pseudouridine synthase 1)
- ZC3H14 (zinc finger CCCH-type containing 14)
- PRRC2A (proline rich coiled-coil 2A)
- TENT4A (terminal nucleotidyltransferase 4A)
- FAM76B (family with sequence similarity 76 member B)
- METTL1 (methyltransferase 1, tRNA methylguanosine)
- FBLL1 (fibrillarin like rRNA 2'-O-methyltransferase 1)
- TENT5A (terminal nucleotidyltransferase 5A)
- TENT5B (terminal nucleotidyltransferase 5B)
- TRAF2 (TNF receptor associated factor 2)
- ADARB2 (adenosine deaminase RNA specific B2 (inactive))
- PAIP1 (poly(A) binding protein interacting protein 1)
- PKP3 (plakophilin 3)
- CSDE1 (cold shock domain containing E1)
- QKI (QKI, KH domain containing RNA binding)
- RBM24 (RNA binding motif protein 24)
- MEIOC (meiosis specific with coiled-coil domain)
- DHX9 (DExH-box helicase 9)
- METTL3 (methyltransferase 3, N6-adenosine-methyltransferase complex catalytic subunit)
- TARDBP (TAR DNA binding protein)
- ANGEL2 (angel homolog 2)
- AXIN2 (axin 2)
- IGF2BP1 (insulin like growth factor 2 mRNA binding protein 1)
- DHX34 (DExH-box helicase 34)
- LOC102165761 (heterogeneous nuclear ribonucleoprotein U)
- IGF2BP3 (insulin like growth factor 2 mRNA binding protein 3)
- TRAF5 (TNF receptor associated factor 5)
- APOBEC1 (apolipoprotein B mRNA editing enzyme catalytic subunit 1)
- METTL14 (methyltransferase 14, N6-adenosine-methyltransferase non-catalytic subunit)
- YBX1 (Y-box binding protein 1)
- NBAS (NBAS subunit of NRZ tethering complex)
- PABPC1 (poly(A) binding protein cytoplasmic 1)
- UPF3A (UPF3A regulator of nonsense mediated mRNA decay)
- PARN (poly(A)-specific ribonuclease)
- ELAVL4 (ELAV like RNA binding protein 4)
- TENT2 (terminal nucleotidyltransferase 2)
- PKP1 (plakophilin 1)
- THRAP3 (thyroid hormone receptor associated protein 3)
- FXR1 (FMR1 autosomal homolog 1)
- BOLL (boule homolog, RNA binding protein)
- TENT5C (terminal nucleotidyltransferase 5C)
- A1CF (APOBEC1 complementation factor)
- LARP1B (La ribonucleoprotein 1B)
- MAPKAPK2 (MAPK activated protein kinase 2)
- IKBKE (inhibitor of nuclear factor kappa B kinase subunit epsilon)
- IGF2BP2 (insulin like growth factor 2 mRNA binding protein 2)
- LARP1 (La ribonucleoprotein 1, translational regulator)
- TIRAP (TIR domain containing adaptor protein)
